regulation of actin filament polymerization
Homo sapiens, Harmonizome dataset GO Biological Process Annotations 2023

Any process that modulates the frequency, rate or extent of the assembly of actin filaments by the addition of actin monomers to a filament. (Gene Ontology, GO_0030833)

Link: http://amigo.geneontology.org/amigo/term/GO_0030833
Set type: biological process
Association: gene-biological process associations from curated gene annotations
Measurement: association by literature curation

Genes (71):
- ABITRAM (actin binding transcription modulator)
- ALOX15 (arachidonate 15-lipoxygenase)
- ARF6 (ARF GTPase 6)
- ARFGEF1 (ARF guanine nucleotide exchange factor 1)
- ARHGAP18 (Rho GTPase activating protein 18)
- ARHGAP28 (Rho GTPase activating protein 28)
- ARHGAP40 (Rho GTPase activating protein 40)
- BAIAP2 (BAR/IMD domain containing adaptor protein 2)
- BAIAP2L1 (BAR/IMD domain containing adaptor protein 2 like 1)
- BAIAP2L2 (BAR/IMD domain containing adaptor protein 2 like 2)
- BIN1 (bridging integrator 1)
- C15orf62 (chromosome 15 open reading frame 62)
- CARMIL1 (capping protein regulator and myosin 1 linker 1)
- CCL11 (C-C motif chemokine ligand 11)
- CCL21 (C-C motif chemokine ligand 21)
- CCL24 (C-C motif chemokine ligand 24)
- CCL26 (C-C motif chemokine ligand 26)
- CCR7 (C-C motif chemokine receptor 7)
- CDC42EP1 (CDC42 effector protein 1)
- CDC42EP2 (CDC42 effector protein 2)
- CDC42EP3 (CDC42 effector protein 3)
- CDC42EP4 (CDC42 effector protein 4)
- CDC42EP5 (CDC42 effector protein 5)
- COTL1 (coactosin like F-actin binding protein 1)
- CRACD (capping protein inhibiting regulator of actin dynamics)
- CSF3 (colony stimulating factor 3)
- CTTN (cortactin)
- CYRIB (CYFIP related Rac1 interactor B)
- DAAM2 (dishevelled associated activator of morphogenesis 2)
- ESAM (endothelial cell adhesion molecule)
- EVL (Enah/Vasp-like)
- FCHSD1 (FCH and double SH3 domains 1)
- FCHSD2 (FCH and double SH3 domains 2)
- FER (FER tyrosine kinase)
- GBA2 (glucosylceramidase beta 2)
- HAX1 (HCLS1 associated protein X-1)
- HCK (HCK proto-oncogene, Src family tyrosine kinase)
- HCLS1 (hematopoietic cell-specific Lyn substrate 1)
- HIP1R (huntingtin interacting protein 1 related)
- KANK1 (KN motif and ankyrin repeat domains 1)
- KANK3 (KN motif and ankyrin repeat domains 3)
- KANK4 (KN motif and ankyrin repeat domains 4)
- LATS1 (large tumor suppressor kinase 1)
- LMOD1 (leiomodin 1)
- LMOD2 (leiomodin 2)
- MEGF9 (multiple EGF like domains 9)
- MTPN (myotrophin)
- MYADM (myeloid associated differentiation marker)
- NCK1 (NCK adaptor protein 1)
- NCK2 (NCK adaptor protein 2)
- NCKAP1 (NCK associated protein 1)
- NCKAP1L (NCK associated protein 1 like)
- PAK3 (p21 (RAC1) activated kinase 3)
- PFN1 (profilin 1)
- PFN2 (profilin 2)
- PFN3 (profilin 3)
- PLEKHG2 (pleckstrin homology and RhoGEF domain containing G2)
- PRKCD (protein kinase C delta)
- PRKCE (protein kinase C epsilon)
- PTK2B (protein tyrosine kinase 2 beta)
- PYCARD (PYD and CARD domain containing)
- RASA1 (RAS p21 protein activator 1)
- SLIT2 (slit guidance ligand 2)
- SNX9 (sorting nexin 9)
- SSH1 (slingshot protein phosphatase 1)
- SSH2 (slingshot protein phosphatase 2)
- SSH3 (slingshot protein phosphatase 3)
- TENM1 (teneurin transmembrane protein 1)
- TWF1 (twinfilin actin binding protein 1)
- TWF2 (twinfilin actin binding protein 2)
- VASP (vasodilator stimulated phosphoprotein)
